# sulfuric ester hydrolase activity

Organism: Macaca mulatta
Source: Gene Ontology annotations
Aspect: molecular function
Evidence codes: IBA biological aspect of ancestor; IEA electronic annotation

Catalysis of the reaction: RSO-R' + H2O = RSOOH + R'H. This reaction is the hydrolysis of a sulfuric ester bond, an ester formed from sulfuric acid, O=SO(OH)2.

Genes annotated directly (3):
- ARSJ (arylsulfatase family member J): enables, IBA; IEA
- ARSI (arylsulfatase family member I): enables, IBA; IEA
- ARSB (arylsulfatase B): enables, IEA; IBA

Genes annotated directly: enables, IEA (6):
- APRT (adenine phosphoribosyltransferase)
- GNS (glucosamine (N-acetyl)-6-sulfatase)
- IDS (iduronate 2-sulfatase)
- SGSH (N-sulfoglucosamine sulfohydrolase)
- SULF1 (sulfatase 1)
- SULF2 (sulfatase 2)

Further genes annotated to more specific terms (9):
ARSA, ARSD, ARSF, ARSG, ARSH, ARSK, ARSL, GALNS, STS

Identifier: GO:0008484
Synonyms: sulfatase activity; sulphuric ester hydrolase activity
Parent terms: is a hydrolase activity, acting on ester bonds
Child terms with annotated genes: N-acetylgalactosamine-4-sulfatase activity (1); arylsulfatase activity (14); cerebroside-sulfatase activity (1); iduronate-2-sulfatase activity (1); N-acetylglucosamine-6-sulfatase activity (3); glucuronate-2-sulfatase activity (1); N-sulfoglucosamine-3-sulfatase activity (1); N-acetylgalactosamine-6-sulfatase activity (2)
